Gene set: calcium-dependent protein serine/threonine kinase activity (GO:0009931)
Species: Caenorhabditis elegans
Database: WormEnrichr library Coexpression Predicted GO Molecular Function 2018
Set type: genes predicted for the term from their co-expression with genes already linked to it

Genes (137):
plc-1, jun-1, svh-2, par-1, snt-4, F10E7.9, unc-49, vhp-1, tat-2, F54D1.6, unc-43, H10E21.5, vha-5, pkc-1, egl-19, mca-2, sem-4, gid-2, F21D12.3, kin-2, ppm-2, gar-2, unc-16, mrp-1, arrd-17,
slo-1, acr-5, unc-73, tax-6, lpin-1, pde-6, unc-82, tpa-1, tub-2, zyx-1, lin-18, exc-7, gar-3, unc-96, nkb-3, ckr-2, mef-2, slo-2, twk-13, unc-9, tps-1, jnk-1, mdt-15, egl-44, cccp-1,
gpcp-1, ipp-5, ckk-1, ccb-1, unc-13, cest-26, unc-36, gbb-1, rfip-1, dlk-1, seb-3, nkb-1, ccch-1, ida-1, shl-1, lgc-50, unc-14, ncx-4, let-756, zfh-2, hda-4, saeg-1, klp-4, trak-1, gpa-3,
kin-36, daf-4, unc-53, prk-1, inx-1, marc-5, twk-8, cpna-5, mlk-1, aex-3, sma-9, lin-14, lgc-39, unc-10, ace-2, dyn-1, pde-4, kin-29, clip-1, gpa-7, azin-1, unc-2, dop-5, fos-1, mgl-2,
rab-3, pef-1, R11F4.1, twk-7, klu-1, trk-1, trp-2, pitp-1, tps-2, kpc-1, aat-5, tom-1, unc-103, scpl-1, Y70G10A.3, klu-2, nhr-3, egl-15, ZC190.4, kcc-2, cpna-1, ptl-1, unc-7, unc-80, catp-1,
fbxl-1, pdfr-1, cdk-14, nac-3, pck-1, abts-3, camt-1, nep-2, atgp-1, soc-2, hif-1, npr-14
